medulloblastoma
Mus musculus, Rat Genome Database disease ontology annotations

An infratentorial cancer that is located in the lower part of the brain and is a type of primitive neuroectodermal tumor.

Identifier: DOID:0050902
Synonyms: brain medulloblastoma; circumscribed arachnoidal cerebellar sarcoma; CNS PNET; CPNET; desmoplastic medulloblastoma; desmoplastic medulloblastomas
Parent terms: is a infratentorial cancer; is a Primitive Neuroectodermal Tumors
Child terms with annotated genes: cerebellar medulloblastoma (1); medulloblastoma WNT activated (22); medulloblastoma SHH activated (14); medulloblastoma non-WNT/non-SHH (19); desmoplastic/nodular medulloblastoma (2)
Evidence codes: IAGP association of genotype and phenotype; IGI genetic interaction; IMP mutant phenotype; ISO sequence orthology

Genes annotated directly (67):
- Akt3 (Akt serine/threonine kinase 3): ISO from ClinVar PMID:18813315
- Apc (APC, WNT signaling pathway regulator): ISO PMID:17238184; ISO from CTD PMID:7661930
- Arid1b (AT-rich interaction domain 1B): ISO from ClinVar PMID:25741868
- Atoh1 (atonal bHLH transcription factor 1): ISO from CTD PMID:18347096
- Brca2 (breast cancer 2, early onset): IMP PMID:17476307; ISO from CTD; ISO from OMIM; 2 more
- Brd2 (bromodomain containing 2): ISO from CTD PMID:24231268
- Brd3 (bromodomain containing 3): ISO from CTD PMID:24231268
- Brd4 (bromodomain containing 4): ISO from CTD PMID:24231268
- Ccnd1 (cyclin D1): IMP PMID:16943274
- Ccne1 (cyclin E1): ISO from CTD PMID:19270706
- Cdk6 (cyclin dependent kinase 6): ISO from CTD PMID:19270706 | disease progression, ISO PMID:16314645
- Cdk9 (cyclin dependent kinase 9): ISO from CTD PMID:31594641
- Ctcf (CCCTC-binding factor): ISO from ClinVar PMID:24130125
- Ctnnb1 (catenin beta 1): ISO from CTD; ISO from OMIM; ISO from ClinVar PMID:10072352
- Ddx3x (DEAD box helicase 3, X-linked): ISO from ClinVar PMID:22722829; ISO from CTD PMID:27058758
- Dicer1 (dicer 1, ribonuclease type III): ISO from ClinVar PMID:25741868
- Dnmt1 (DNA methyltransferase 1): ISO from CTD PMID:19155313
- Ehmt1 (euchromatic histone methyltransferase 1): ISO from CTD PMID:19270706
- Elp1 (elongator complex protein 1): ISO from CTD; ISO from OMIM; ISO from ClinVar PMID:16199547
- Erbb2 (erb-b2 receptor tyrosine kinase 2): ISO from CTD PMID:20168248
- Esr2 (estrogen receptor 2 (beta)): ISO from CTD PMID:21351254
- Fli1 (Fli1 proto-oncogene, ETS transcription factor): ISO from CTD PMID:19270706
- Gpr161 (G protein-coupled receptor 161): ISO from CTD; ISO from OMIM; ISO from ClinVar PMID:25741868
- Gstm1 (glutathione S-transferase, mu 1): ISO PMID:18952980
- Gstt1 (glutathione S-transferase, theta 1): ISO PMID:18952980
- Hic1 (hypermethylated in cancer 1): ISO from CTD PMID:18347096
- Ifng (interferon gamma): IAGP from MouseDO
- Irs2 (insulin receptor substrate 2): ISO from CTD PMID:19270706
- Kat6a (K(lysine) acetyltransferase 6A): ISO from CTD PMID:19270706
- Kdm4b (lysine (K)-specific demethylase 4B): ISO from CTD PMID:19270706; ISO PMID:19270706
- Kdm4c (lysine (K)-specific demethylase 4C): ISO from CTD PMID:19270706; ISO PMID:19270706
- L3mbtl2 (L3MBTL2 polycomb repressive complex 1 subunit): ISO from CTD PMID:19270706
- L3mbtl3 (L3MBTL3 histone methyl-lysine binding protein): ISO from CTD PMID:19270706
- Mpl (Mpl proto-oncogene, thrombopoietin receptor): ISO from CTD PMID:19270706
- Myc (Myc proto-oncogene, bHLH transcription factor): ISO from CTD PMID:19270706
- Mycl (Mycl proto-oncogene, bHLH transcription factor): ISO from CTD PMID:19270706
- Mycn (Mycn proto-oncogene, bHLH transcription factor): ISO from CTD PMID:19270706
- Nono (non-POU-domain-containing, octamer binding protein): ISO from ClinVar PMID:25741868
- Otx2 (orthodenticle homeobox 2): ISO from CTD PMID:19270706
- Pdgfra (platelet derived growth factor receptor, alpha polypeptide): ISO from CTD PMID:19270706 | severity, ISO PMID:25576913
- Pik3ca (phosphatidylinositol-4,5-bisphosphate 3-kinase catalytic subunit alpha): ISO from ClinVar PMID:15016963
- Pik3cg (phosphatidylinositol-4,5-bisphosphate 3-kinase catalytic subunit gamma): ISO from CTD PMID:21652733
- Pramex1 (PRAME like, X-linked 1): ISO from CTD PMID:16179254
- Prkar1a (protein kinase, cAMP dependent regulatory, type I, alpha): ISO from ClinVar PMID:26822237
- Prmt5 (protein arginine N-methyltransferase 5): ISO from CTD PMID:31694585
- Ptch1 (patched 1): IAGP from MouseDO; IMP PMID:19321799; ISO from ClinVar PMID:16301862; 1 more
- Ptch2 (patched 2): ISO from CTD; ISO from OMIM; ISO from ClinVar PMID:25741868
- Rad50 (RAD50 double strand break repair protein): ISO from ClinVar PMID:19409520
- Rassf1 (Ras association (RalGDS/AF-6) domain family member 1): ISO from CTD PMID:21880625
- Rb1 (RB transcriptional corepressor 1): IGI PMID:10783170; ISO from ClinVar PMID:25741868
- Ret (ret proto-oncogene): ISO from ClinVar PMID:11436122
- S100a10 (S100 calcium binding protein A10 (calpactin)): ISO from CTD PMID:17579622
- S100a4 (S100 calcium binding protein A4): ISO from CTD PMID:17579622
- S100a6 (S100 calcium binding protein A6 (calcyclin)): ISO from CTD PMID:17579622
- Scg5 (secretogranin V): ISO from CTD PMID:17334394
- Scml2 (Scm polycomb group protein like 2): ISO from CTD PMID:19270706
- Skp2 (S-phase kinase-associated protein 2): ISO from CTD PMID:19270706
- Smarca4 (SWI/SNF related, matrix associated, actin dependent regulator of chromatin, subfamily a, member 4): ISO from ClinVar PMID:21163964
- Smo (smoothened, frizzled class receptor): IAGP from MouseDO | treatment, IMP PMID:22084163
- Smyd4 (SET and MYND domain containing 4): ISO from CTD PMID:19270706
- Stat3 (signal transducer and activator of transcription 3): ISO from CTD PMID:19001435
- Strada (STE20-related kinase adaptor alpha): ISO from CTD PMID:21652733
- Sufu (SUFU negative regulator of hedgehog signaling): ISO from CTD; ISO from OMIM; ISO from ClinVar PMID:12068298; 1 more
- Trp53 (transformation related protein 53): IGI PMID:10783170; ISO from ClinVar PMID:10089074; ISO from ClinVar PMID:10411893 | disease progression, ISO PMID:11451203
- Tsc2 (TSC complex subunit 2): ISO PMID:11603814
- Vav1 (vav guanine nucleotide exchange factor 1): ISO from CTD PMID:19270706
- Wrn (Werner syndrome RecQ like helicase): ISO from ClinVar PMID:16673358

Genes annotated directly: ISO from ClinVar (4):
Ank3, Arid1a, Foxo3, Tubb4a

Further genes annotated to more specific terms (29):
Fbxw7, Csnk2b, Nras, Gli2, Cic, Arid2, Zic1, Kmt2a, Smarce1, Kdm5c, Kdm6a, Tbr1, Akt1, Rad21, Dnmt3a, Ezh2, Rac1, Pten, Kmt2d, Crebbp, Kbtbd4, Kdm3b, Chd7, Tert, Ctdnep1,
Gps2, Nsd2, Msh6, Kmt2c
